# EOL-1-CELL

Organism: Homo sapiens
Source: Harmonizome dataset COSMIC Cell Line Gene CNV Profiles
Set type: cell line
Association: gene-cell line associations by copy number variation of gene across cell lines
Measurement: copy number variation by microarray

Human eosinophilic leukaemia cell line. (BRENDA Tissue and Enzyme Source Ontology, BTO_0002405)

Low copy number (10):
NRXN1 IFNA22P IFNA5 KLHL9 IFNA6 IFNA13 IFNA2 IFNA8 IFNA1 IFNE
